Relations of Homo sapiens SFSWAP in MSigDB transcription factor motif sets, through Pathway Commons

SFSWAP has its expression controlled by CEBPA; DBP; ELK1; MAZ; PAX4.